# PD034246

Organism: Homo sapiens
Source: Probes & Drugs

Targets (24):
- MEN1 (menin 1): biochemical pActivity 4.75
- HTR3E (5-hydroxytryptamine receptor 3E): biochemical pActivity 8.14
- PMP22 (peripheral myelin protein 22): biochemical pActivity 4.12
- CHRNA4 (cholinergic receptor nicotinic alpha 4 subunit): biochemical pActivity 5.11
- LMNA (lamin A/C): biochemical pActivity 4.6
- HTR3C (5-hydroxytryptamine receptor 3C): biochemical pActivity 8.14
- NPSR1 (neuropeptide S receptor 1): biochemical pActivity 6.0
- CHRND (cholinergic receptor nicotinic delta subunit): biochemical pActivity 5.52
- ALDH1A1 (aldehyde dehydrogenase 1 family member A1): biochemical pActivity 4.65
- MAPT (microtubule associated protein tau): biochemical pActivity 4.5
- CHRNB2 (cholinergic receptor nicotinic beta 2 subunit): biochemical pActivity 5.11
- HTR3B (5-hydroxytryptamine receptor 3B): biochemical pActivity 8.14
- GMNN (geminin DNA replication inhibitor): biochemical pActivity 4.85
- KMT2A (lysine methyltransferase 2A): biochemical pActivity 4.75
- FTL (ferritin light chain): biochemical pActivity 4.65
- APEX1 (apurinic/apyrimidinic endodeoxyribonuclease 1): biochemical pActivity 4.4
- CHRNA3 (cholinergic receptor nicotinic alpha 3 subunit): cellular pActivity 5.64
- CHRNG (cholinergic receptor nicotinic gamma subunit): biochemical pActivity 5.52
- CHRNB1 (cholinergic receptor nicotinic beta 1 subunit): biochemical pActivity 5.52
- HTR3A (5-hydroxytryptamine receptor 3A): biochemical pActivity 8.14
- CHRNA7 (cholinergic receptor nicotinic alpha 7 subunit): biochemical pActivity 6.55
- CHRNA1 (cholinergic receptor nicotinic alpha 1 subunit): biochemical pActivity 5.52
- BLM (BLM RecQ like helicase): biochemical pActivity 4.25
- HTR3D (5-hydroxytryptamine receptor 3D): biochemical pActivity 8.14
